Organism: Homo sapiens
Source: Enrichr library Transcription Factor PPIs
Set type: proteins that physically interact with the named protein or belong to its complex

Genes (116):
ANP32A, APP, ATP6V1C1, BCL6, BRD8, CAV1, CCDC88A, CDC34, CDK5, CDK9, CEBPB, CHD7, CLU, CNOT1, COPS5, CREBBP, CSNK2A1, DNTTIP2, DUT, EDF1, EP300, ESR1, ESR2, EZH2, FABP1,
FHOD1, FOXO1, GADD45A, GADD45B, GADD45G, GRIP1, GSK3B, HDAC1, HDAC3, HDAC4, HMGA1, HNRNPUL1, HSP90AA1, HSP90AB1, JAZF1, JMJD1C, KAT5, KCTD13, KDM4C, KIF1A, KLF4, LRIF1, MAFF, MAP4K4, MAPK1,
MAPK14, MAPK8, MARCHF6, MECP2, MED1, MED14, MED24, MIF4GD, MSX2, NCOA1, NCOA2, NCOA3, NCOA4, NCOA6, NCOR1, NCOR2, NFE2L2, NFKBIB, NLK, NR0B1, NR0B2, NR2E3, NRIP1, OPTN, PIAS1,
PML, POU1F1, PPARGC1A, PRDM16, PRNP, PSMD1, RAD54L2, RANBP9, RB1, RELA, ROBO4, RXRA, RXRB, RXRG, SERPINH1, SETDB1, SIAH2, SIRT1, SMARCA4, SMARCD3, SP1, STMN1, SUMO1, SVIL, SYT1,
TFAP2A, TGIF1, TNP1, TRIM24, TRIP4, TUBB, UBC, USP11, ZBTB20, ZBTB3, ZBTB5, ZBTB9, ZNF496, ZNHIT3, ZSCAN1, ZYX

Set: PPARG
